DLGAP1
Homo sapiens, miEAA, NPInter mature

microRNAs (61):
hsa-miR-105-3p, hsa-miR-1279, hsa-miR-130a-3p, hsa-miR-145-3p, hsa-miR-150-3p, hsa-miR-181a-3p, hsa-miR-181b-5p, hsa-miR-181c-3p, hsa-miR-181d-5p, hsa-miR-186-3p, hsa-miR-192-3p, hsa-miR-202-3p, hsa-miR-2116-3p, hsa-miR-219a-1-3p, hsa-miR-224-3p, hsa-miR-23a-3p, hsa-miR-23b-3p, hsa-miR-302b-3p, hsa-miR-302d-3p, hsa-miR-30a-3p, hsa-miR-30b-3p, hsa-miR-30c-1-3p, hsa-miR-30d-3p, hsa-miR-30e-3p, hsa-miR-3116,
hsa-miR-3143, hsa-miR-323b-3p, hsa-miR-369-3p, hsa-miR-374a-3p, hsa-miR-374b-3p, hsa-miR-379-3p, hsa-miR-380-3p, hsa-miR-411-3p, hsa-miR-4261, hsa-miR-4262, hsa-miR-4289, hsa-miR-4293, hsa-miR-449b-3p, hsa-miR-488-3p, hsa-miR-494-3p, hsa-miR-513b-5p, hsa-miR-520d-3p, hsa-miR-524-3p, hsa-miR-532-3p, hsa-miR-543, hsa-miR-548c-3p, hsa-miR-548u, hsa-miR-550a-5p, hsa-miR-552-3p, hsa-miR-556-3p,
hsa-miR-577, hsa-miR-582-3p, hsa-miR-600, hsa-miR-605-5p, hsa-miR-641, hsa-miR-654-3p, hsa-miR-656-3p, hsa-miR-657, hsa-miR-660-5p, hsa-miR-889-3p, hsa-miR-892a
